microRNA set: 3'-phosphoadenosine 5'-phosphosulfate binding (GO:0050656)
Species: Homo sapiens
Database: miEAA, GO Annotations indirect mature

microRNAs (104):
hsa-miR-6798-3p, hsa-miR-508-5p, hsa-miR-4477a, hsa-miR-615-3p, hsa-miR-3175, hsa-miR-335-5p, hsa-miR-4767, hsa-miR-603, hsa-miR-4715-3p, hsa-miR-3158-3p, hsa-miR-548z, hsa-miR-660-3p, hsa-miR-1228-5p, hsa-miR-654-5p, hsa-miR-4307, hsa-miR-6715a-3p, hsa-miR-30b-5p, hsa-miR-6756-5p, hsa-miR-4793-5p, hsa-miR-6502-3p, hsa-miR-4502, hsa-miR-3974, hsa-miR-548ap-3p, hsa-miR-5189-3p, hsa-miR-548h-3p,
hsa-miR-30c-5p, hsa-miR-4721, hsa-miR-6832-5p, hsa-miR-513c-3p, hsa-miR-4728-5p, hsa-miR-6727-3p, hsa-miR-766-3p, hsa-miR-6716-3p, hsa-miR-6807-5p, hsa-miR-497-3p, hsa-miR-4252, hsa-miR-548t-3p, hsa-miR-8085, hsa-miR-548d-3p, hsa-miR-6720-5p, hsa-miR-483-3p, hsa-miR-3938, hsa-miR-411-5p, hsa-miR-6512-3p, hsa-miR-3679-3p, hsa-miR-192-5p, hsa-miR-4793-3p, hsa-miR-5193, hsa-miR-26b-5p, hsa-miR-183-3p,
hsa-miR-4722-3p, hsa-miR-6766-5p, hsa-miR-6731-5p, hsa-miR-215-5p, hsa-miR-1226-5p, hsa-miR-1976, hsa-miR-6888-5p, hsa-miR-4683, hsa-miR-3606-3p, hsa-miR-106b-3p, hsa-miR-4668-3p, hsa-miR-541-3p, hsa-miR-8485, hsa-miR-4786-5p, hsa-miR-7151-5p, hsa-miR-7161-3p, hsa-miR-6747-3p, hsa-miR-362-3p, hsa-miR-6840-5p, hsa-miR-30d-5p, hsa-miR-4640-3p, hsa-miR-30e-5p, hsa-miR-4433a-3p, hsa-miR-24-3p, hsa-miR-539-5p,
hsa-miR-548ac, hsa-miR-122-5p, hsa-miR-3941, hsa-miR-658, hsa-miR-3158-5p, hsa-miR-548aa, hsa-miR-433-5p, hsa-miR-221-5p, hsa-miR-664a-5p, hsa-miR-7703, hsa-miR-30a-5p, hsa-miR-8073, hsa-miR-4668-5p, hsa-miR-3156-5p, hsa-miR-548bb-3p, hsa-miR-4768-3p, hsa-miR-631, hsa-miR-3120-3p, hsa-miR-548c-3p, hsa-miR-4738-3p, hsa-miR-329-3p, hsa-miR-6849-3p, hsa-miR-6777-3p, hsa-miR-136-5p, hsa-miR-513a-3p,
hsa-miR-25-5p, hsa-miR-4794, hsa-miR-3616-3p, hsa-miR-3064-3p
